Gene list: chromatin
Species: Homo sapiens
Database: Harmonizome dataset Phosphosite Textmining Biological Term Annotations
Description: The ordered and organized complex of DNA, protein, and sometimes RNA, that forms the chromosome. (Gene Ontology, GO_0000785)
Set type: biological term
Association: protein-biological term associations by occurrence of biological term in abstracts of publications describing phosphosite on protein
Measurement: association by text-mining

Genes (269):
ABL1, ACACA, ACIN1, ADD1, ADD2, AHNAK, AHR, AICDA, AKT1, ASF1A, ASF1B, ATF1, ATF2, ATM, ATR, ATRIP, AURKA, AURKB, BACH1, BAD, BANF1, BAZ1B, BCL10, BCL2, BMI1,
BRCA1, BRCA2, BRIP1, CAMK2B, CAMK2D, CAMK2G, CBX1, CBX3, CBX5, CCNE1, CDC6, CDCA2, CDCA5, CDK1, CDK2, CEBPA, CEBPB, CENPA, CENPT, CEP164, CHD4, CHEK1, CHEK2, CHUK, CIITA,
CIZ1, CLSPN, CREB1, CREM, CTBP1, CUX1, DAXX, DCLRE1C, E2F1, EGFR, EIF2S1, ELK1, EMD, EP300, ERBB2, ERCC6L, ESR1, ESR2, ETS1, ETS2, EZH2, FADD, FANCA, FANCE, FANCG,
FLI1, FOXA2, FOXC2, FOXO1, FOXO3, GATA4, GATA6, GMNN, GSK3B, GTF2I, H1-1, H1-2, H1-4, H1-5, H1-6, H2AC13, H2AC4, H2AX, H2BC1, H2BC15, H2BC27P, H2BC3, H3-3A, H3-3B, H3C1,
H3C14, H3C2, H4C1, HABP4, HDAC5, HDAC8, HERC2, HMGA1, HMGN1, HMGN2, HORMAD1, HORMAD2, HSPA5, HSPB1, IKBKB, IKZF1, ILK, ING1, IRF8, IRS1, IWS1, JAK2, JUN, JUNB, JUND,
KAT2A, KAT5, KAT7, KIF23, KIF2C, KLF16, KLF4, KMT2A, KMT2E, KRT8, LBR, LEF1, LEMD3, MACROH2A1, MAPK1, MAPK14, MAPK3, MAPK7, MAPK8, MARCKS, MCM2, MCM3, MCM7, MECP2, MED1,
MEF2D, MEN1, MORC2, MRE11, MYO5A, MYOD1, NACA, NBN, NCAPH, NCOA2, NCOA3, NCOR1, NCOR2, NEDD1, NEK9, NFE2L1, NFKBIA, NPM1, NR0B2, NR3C1, NR5A1, NUTM1, ORC1, ORC2, PCNA,
PDGFRB, PDLIM2, PGR, PGRMC1, PHF20, PHF8, PIN4, PIP4K2B, POLR2A, PPARGC1A, PPP1CC, PPP2CA, PRDX6, PRKAA1, PRKCB, PRKCZ, PRKD1, PRKDC, PRMT5, PSIP1, PTK2, RAD1, RAD17, RAD9A, RAN,
RANBP2, RAPGEF1, RARA, RB1, RBBP8, RCC1, RELA, RNF2, RNF20, RNF40, RPA2, RPS27, RPS6KA1, RPS6KA3, RPS6KA5, RPS6KB1, RRN3, RUNX2, RXRA, SATB1, SETDB1, SETMAR, SIAH2, SMAD2, SMAD3,
SMAD6, SMAD9, SMARCC2, SMARCD3, SMC1A, SMC3, SMYD2, SMYD3, SNRNP70, SP1, SPI1, SRC, SREBF1, SRF, STAG2, STAT1, STAT2, STAT3, STAT4, STAT5A, STAT6, SUDS3, TCF3, TERF1, TLE1,
TLK1, TMPO, TNKS, TOP1, TOP2A, TP53, TP53BP1, TRIM28, TSC2, TSPY1, TTC5, UNG, USF1, VHL, XPA, XRCC3, YAP1, YBX1, ZYX
